microRNA set: Gas2l3
Species: Mus musculus
Database: miEAA, NPInter mature

microRNAs (7):
mmu-miR-30b-3p, mmu-miR-30c-2-3p, mmu-miR-374b-3p, mmu-miR-466d-3p, mmu-miR-6240, mmu-miR-669e-5p, mmu-miR-669o-5p
